Lymphangioleiomyomatosis
Homo sapiens, Orphanet rare diseases and associated genes

A rare, multiple cystic lung disease characterized by progressive cystic destruction of the lung and lymphatic abnormalities, frequently associated with renal angiomyolipomas (AMLs).

Identifier: ORPHA:538
Parent terms: is a Rare genetic respiratory disease; is a Primary interstitial lung disease specific to adulthood

Associated genes (2):
- TSC1 (TSC complex subunit 1): disease-causing somatic mutation(s), PMID:17541983
- TSC2 (TSC complex subunit 2): disease-causing somatic mutation(s), PMID:17541983
